Organism: Homo sapiens
Source: Human Protein Atlas

Genes (120):
A2M, A2ML1, AMBP, ANOS1, APLP2, APP, BIRC5, BIRC6, BIRC7, CARD16, CARD18, CAST, CD109, COL28A1, COL6A3, COL7A1, CPAMD8, CST1, CST11, CST2, CST3, CST4, CST5, CST6, CST7,
CST8, CST9, CST9L, CSTA, CSTB, CSTL1, EPPIN, EPPIN-WFDC6, FETUB, GPC3, HMSD, ITIH1, ITIH2, ITIH3, ITIH4, ITIH6, KNG1, LXN, NAIP, NGF, OPRPN, PAPLN, PEBP1, PI15, PI16,
PI3, PZP, R3HDML, RARRES1, RECK, SERPINA1, SERPINA10, SERPINA11, SERPINA12, SERPINA3, SERPINA4, SERPINA5, SERPINA9, SERPINB1, SERPINB10, SERPINB11, SERPINB12, SERPINB13, SERPINB2, SERPINB3, SERPINB4, SERPINB6, SERPINB7, SERPINB8, SERPINB9,
SERPINC1, SERPIND1, SERPINE1, SERPINE2, SERPINE3, SERPINF2, SERPING1, SERPINI1, SERPINI2, SIMC1, SLCO1B3, SLPI, SPINK1, SPINK13, SPINK14, SPINK2, SPINK4, SPINK5, SPINK6, SPINK7, SPINK8, SPINK9, SPINT1, SPINT2, SPINT3,
SPINT4, SPOCK3, TFPI, TFPI2, TIMP1, TIMP2, TIMP3, TIMP4, WFDC1, WFDC10A, WFDC12, WFDC13, WFDC2, WFDC3, WFDC5, WFDC6, WFDC8, WFIKKN1, WFIKKN2, XIAP

Gene class: Protease inhibitor
